FMR1-AS1
Homo sapiens, Enrichr library lncHUB lncRNA Co-Expression

Set type: genes whose expression correlates most with the named gene across public RNA-seq samples
Resource: https://amp.pharm.mssm.edu/lnchub/

Genes (100):
ARFGEF2, ACSS3, ZDHHC23, MYRIP, ZNF619, FMO4, ARL13A, HSD11B1, FAM199X, OR10A5, SPATA25, TRMT2B, TCTA, EBAG9, NNT, MTBP, ATPAF1, USP30, RBM41, ZNF717, VMA21, PABIR2, MTHFD1, TAMM41, MTM1,
PGRMC1, ACOT6, FMR1, MTRNR2L4, APOOL, L2HGDH, HSD17B8, TIMM8A, RGSL1, ZNF91, ZBTB33, NAGS, ALDH1L1, ACTR3C, MAPDA, TAB3, SDHD, SCML1, AIFM1, PTPN3, NUDT7, PPARGC1A, CHM, RALGPS1, PNPO,
NUP62CL, ZXDA, PARS2, ZNF572, PECR, SLC26A1, BCKDHB, LRRIQ3, MBNL3, SNTB1, AQP9, PHF6, PANK1, ABCB11, PCBD2, MLXIPL, KATNAL2, ZXDB, PPARA, ADH6, ZNF620, F8A2, NUBPL, SIRT5, TMCO6,
PTCD2, LEKR1, THNSL1, APOC4, DUS4L, TMEM143, SATL1, DNAJA3, SEPSECS, OXNAD1, HIBADH, WDR5B, RPP14, AMER1, TMLHE, ZNF563, STPG3, TSSK6, TLCD4, HTD2, RHBG, SERPINC1, KLHL27, FTCDNL1, PTGR2
